clubfoot
Mus musculus, Alliance of Genome Resources disease annotations

A bone development disease where one or both are inclined inwards, axially rotated outwards, and pointing downwards with concomitant soft tissue abnormalities.

Identifier: DOID:11836
Synonyms: CCF; clubfeet; Congenital Clubfeet; Congenital Clubfoot; congenital clubfoot with or without deficiency of long bones and/or mirror-image polydactyly; congenital equinovarus
Parent terms: is a bone development disease; is a Talipes
Child terms with annotated genes: Ehlers-Danlos syndrome musculocontractural type 2 (1); distal arthrogryposis type 3 (1); TARP syndrome (1)
Evidence codes: IEA electronic annotation; TAS traceable author statement

Associated genes (20):
- cl: implicated, TAS (cl)
- Cyp1a1 (cytochrome P450, family 1, subfamily a, polypeptide 1): implicated via orthology, IEA based on CYP1A1 (Hsa)
- Dbf (doublefoot): implicated, TAS (Dbf) PMID:9062079
- Eif4a3 (eukaryotic translation initiation factor 4A3): implicated via orthology, IEA based on EIF4A3 (Hsa)
- Eif4a3l1 (eukaryotic translation initiation factor 4A3 like 1): implicated via orthology, IEA based on EIF4A3 (Hsa)
- Eif4a3l2 (eukaryotic translation initiation factor 4A3 like 2): implicated via orthology, IEA based on EIF4A3 (Hsa)
- Fkbp8 (FK506 binding protein 8): implicated, TAS (Fkbp8<tm1Kei>) PMID:18459960
- Flnb (filamin, beta): implicated via orthology, IEA based on FLNB (Hsa)
- Fras1 (Fraser extracellular matrix complex subunit 1): implicated, TAS (Fras1<bl>) PMID:12766769
- Gli3 (GLI-Kruppel family member GLI3): marker via orthology, IEA based on Gli3 (Rno)
- Grip1 (glutamate receptor interacting protein 1): implicated, TAS (Grip1<eb>)
- Hoxd12 (homeobox D12): implicated via orthology, IEA based on HOXD12 (Hsa)
- Hoxd13 (homeobox D13): implicated via orthology, IEA based on HOXD13 (Hsa)
- Pitx1 (paired-like homeodomain transcription factor 1): implicated via orthology, IEA based on PITX1 (Hsa) | implicated, TAS (Pitx1<tm1Rsd>) PMID:21775501
- pma (peroneal muscular atrophy): implicated, TAS (pma) PMID:3948960
- Ret (ret proto-oncogene): implicated, TAS (Ret<tm1Kln>) PMID:16600854
- skc3: implicated, TAS (skc3) PMID:12955145
- Tcirg1 (T cell, immune regulator 1, ATPase, H+ transporting, lysosomal V0 protein A3): implicated, TAS (Tcirg1<oc>)
- vsd: implicated, TAS (vsd) PMID:15548583
- Wnt7a (WNT family member 7A): implicated via orthology, IEA based on WNT7A (Hsa)

Further genes annotated to more specific terms (3):
Dse, Piezo2, Rbm10
